Organism: Homo sapiens
Source: Enrichr library GO Molecular Function 2026
Set type: genes annotated to a Gene Ontology molecular function
Resource: http://www.geneontology.org/

Genes (10):
FCGR3A, FCGR3B, PIGR, FCAR, CD200R1, FCGR1A, FCGR2B, FCGR2C, FCER1G, FCGR2A

Gene set: Immunoglobulin Receptor Activity (GO:0019763)
